GO term: negative regulation of bile acid biosynthetic process
Species: Canis lupus familiaris
Database: Gene Ontology annotations
Description: Any process that stops, prevents, or reduces the frequency, rate or extent of the chemical reactions and pathways resulting in the formation of bile acids.
Identifier: GO:0070858
Synonyms: down regulation of bile acid biosynthetic process; down-regulation of bile acid biosynthetic process; downregulation of bile acid biosynthetic process; negative regulation of bile acid anabolism; negative regulation of bile acid biosynthesis; negative regulation of bile acid formation
Parent terms: is a negative regulation of steroid biosynthetic process; is a negative regulation of small molecule metabolic process; is a regulation of bile acid biosynthetic process
Regulates: negatively regulates bile acid biosynthetic process
Aspect: biological process
Evidence codes: IEA electronic annotation

Genes annotated directly (2):
- FGF19 (fibroblast growth factor 19): involved in, IEA
- PROX1 (prospero homeobox 1): involved in, IEA
